Organism: Homo sapiens
Source: ChEA3 tissue library, heart
Content: genes co-expressed with the factor in samples of this tissue

Co-expressed genes (300):
HES4 DUSP8 FBRSL1 ZNF787 ECI1 CDC34 ABHD17A SAMD1 GADD45GIP1 ZNF579 PWWP2B HSPB1 C8orf82 UBALD1 RASIP1 HSPBP1 SDR39U1 INTS15 ENDOG MBD3 SSNA1 GTPBP6 ANTKMT RNASEH2C REX1BD
SGTA LAGE3 MZT2B COMTD1 TUSC1 VPS28 TMEM160 NR2F6 TLNRD1 ELOB NUDT16L1 AURKAIP1 TIMM17B ATG4D ZFP36L2 METTL26 MRPS24 SCAND1 SHC2 CIAO2B MRPS12 MRPS26 PHF1 RPP25L SIVA1
ZNF358 CDIP1 ATP5F1D HDAC5 MRPL12 SIGIRR NDUFB11 MARCHF9 DUS1L CLPP FBXL15 NOSIP DYNC2I2 NDUFAF3 POLR2J SLX9 SELENOW ZFTRAF1 GIT1 REXO1 POLR2I DNAJB2 TLE2 FAM89B BANF1
TMEM134 ROMO1 TRABD MCAT MPND MIB2 LRP3 NELFB PIM3 TXN2 MRPL28 NUDC PKN3 TPRN RBM42 ZNF768 TSSC4 HEXD RAB11B TMC6 MCRIP1 ZNF511 BCAR1 PIN1 SPSB3
MRPL38 NME3 ATP5MC2 TRAPPC5 MRPS34 ZNF219 DNPH1 INAFM1 METRNL SAP25 GPANK1 LYL1 EGLN2 METRN STARD10 LTK NT5C PAXX COA3 RPS19BP1 DGCR6L EGFL7 PMPCA MCRIP2 FASTK
RHOT2 MAF1 SSBP4 POLRMT POLR2L DPM3 ALKBH7 PFDN2 B3GNT8 USF2 HSPE1 FIZ1 FUZ SLC2A8 RABL6 ANKRD9 PDXP NDUFA11 IER2 REPIN1 ERCC1 MAP2K7 ATG4B RGL2 MICOS13
ARRDC1 PAM16 MAP2K2 SF3B5 JUN CHLSN ASPSCR1 MRPL14 FLOT1 RAMP2 RANGRF HIGD2A THAP4 SRF INTS11 TEDC1 TRIR NDUFA13 SNRNP25 VPS4A ACAP3 UCK1 AL513523.1 AL513523.2 POMC
GET4 DCTPP1 RASGRP2 SGSM3 PPIF RP5-1187M17.10 PFDN1 MRPL2 PCBD1 SOX8 SHARPIN SLC2A4RG SLC66A2 AIP MAMDC4 COX17 SAC3D1 ZC3H3 SART1 ABHD8 FAM131C TELO2 PPT2 FAM3A GPSM1
CSRNP1 HSF1 AGAP3 DGAT1 MRPL34 CH507-42P11.8 THAP11 CIAO3 MZT2A PPP1R37 UBL5 COX6B1 AJM1 MIER2 VWA1 LRCH4 NELFE CDK2AP2 ADAT3 TIMM13 GPBAR1 DOHH UCKL1 CTBP1 PGP
RAB20 MRPL57 URM1 NDUFB7 RPIA LRRC47 PTGES2 RABEP2 NDUFS8 NXT1 MAP1LC3A UQCC2 SNU13 CASKIN2 SDHAF1 CDK9 TFEB TUFM RRAD WRAP73 NDUFB2 SCRIB C19orf53 MRPL23 MIGA2
LTBP4 ENKD1 CUEDC2 PUF60 NAA38 NDUFB8 HACL2 UBE2J2 UXT PPP2R3B POLD2 CRELD1 MRPS18A LYSMD4 WDR83OS SELENOK MIIP NECAB3 HRAS SELENOO KLHDC8B EMC6 TP53I13 RNF5 CCDC85B
PSMB6 EXOC3L1 HSD17B10 DMAC2 SIRT6 ADORA2A SNTA1 OXLD1 INPP5E TMEM205 LAMTOR4 MRPL10 MRPL41 CXXC5 SH2B1 BRAT1 LRRC14 ATP5MC1 PIAS4 HTRA2 ZNF444 MRPL43 GAMT RAB40C NRARP

Transcription factor: JUND (JunD proto-oncogene, AP-1 transcription factor subunit)
